Disease: Niemann-Pick disease type C, severe perinatal form
Species: Homo sapiens
Database: Orphanet rare diseases and associated genes
Identifier: ORPHA:216972
Parent terms: is a Niemann-Pick disease type C

Associated genes (2):
- NPC1 (NPC intracellular cholesterol transporter 1): disease-causing germline mutation(s), PMID:20301473
- NPC2 (NPC intracellular cholesterol transporter 2): disease-causing germline mutation(s), PMID:20301473
